Organism: Mus musculus
Source: singleCellBase
Tissue: Embryonic fibroblasts

Markers, PMID 30712874 (14):
- Pdgfra (platelet derived growth factor receptor, alpha polypeptide)
- Tet3 (tet methylcytosine dioxygenase 3)
- Dab2 (disabled 2, mitogen-responsive phosphoprotein)
- Foxq1 (forkhead box Q1)
- Sox17 (SRY (sex determining region Y)-box 17)
- Krt8 (keratin 8)
- Foxa2 (forkhead box A2)
- Pth1r (parathyroid hormone 1 receptor)
- Fst (follistatin)
- Gata6 (GATA binding protein 6)
- Lama1 (laminin, alpha 1)
- Gata4 (GATA binding protein 4)
- Fxyd3 (FXYD domain-containing ion transport regulator 3)
- Lamb1 (laminin B1)

Cell type: Xen, Embryonic fibroblasts
Papers: Optimal-Transport Analysis of Single-Cell Gene Expression Identifies Developmental Trajectories in Reprogramming
